Organism: Homo sapiens
Source: miEAA, NPInter mature

microRNAs (30):
- hsa-miR-4644
- hsa-miR-185-3p
- hsa-miR-501-3p
- hsa-miR-424-5p
- hsa-miR-378i
- hsa-miR-502-5p
- hsa-miR-422a
- hsa-miR-365b-3p
- hsa-miR-339-5p
- hsa-miR-15b-5p
- hsa-miR-146b-5p
- hsa-miR-331-3p
- hsa-miR-497-3p
- hsa-miR-103a-2-5p
- hsa-miR-409-5p
- hsa-miR-378e
- hsa-miR-16-1-3p
- hsa-miR-378f
- hsa-miR-503-3p
- hsa-miR-9-5p
- hsa-miR-378b
- hsa-miR-378h
- hsa-miR-195-3p
- hsa-miR-134-5p
- hsa-miR-378c
- hsa-miR-296-3p
- hsa-miR-324-3p
- hsa-miR-378d
- hsa-miR-378a-5p
- hsa-miR-365a-3p

microRNA set: ARL16
